# dimethylargininase activity

Organism: Bos taurus
Source: Gene Ontology annotations
Aspect: molecular function
Evidence codes: EXP inferred from experiment; IBA biological aspect of ancestor; IDA direct assay; IEA electronic annotation; ISS sequence or structural similarity

Catalysis of the reaction: N(G),N(G)-dimethyl-L-arginine + H2O = dimethylamine + L-citrulline.

Genes annotated directly (1):
- DDAH1 (dimethylarginine dimethylaminohydrolase 1): enables, IDA PMID:12441345; EXP PMID:9537995; IEA; ISS; 1 more

Identifier: GO:0016403
Parent terms: is a hydrolase activity, acting on carbon-nitrogen (but not peptide) bonds, in linear amidines
